Disease: Bothnia retinal dystrophy
Species: Drosophila melanogaster
Database: Alliance of Genome Resources disease annotations
Description: A fundus dystrophy that is characterized by early onset of night blindness and decreased visual acuity that progresses to blindness in early adulthood, has material basis in mutation in RLBP1 gene.
Identifier: DOID:0050683
Synonyms: Vasterbotten dystrophy
Parent terms: is a fundus dystrophy; is a Hereditary Eye Diseases
Evidence codes: IEA electronic annotation

Associated genes (3):
- CG10657 (uncharacterized protein): implicated via orthology, IEA based on Rlbp1 (Mmu), rlbp1a (Dre)
- CG5958 (uncharacterized protein): implicated via orthology, IEA based on RLBP1 (Hsa)
- Cralbp (Cellular retinaldehyde binding protein): implicated via orthology, IEA based on RLBP1 (Hsa), Rlbp1 (Mmu), rlbp1a (Dre)
